Organism: Mus musculus
Source: Mouse Genome Informatics, Mammalian Phenotype annotations of single-gene genotypes

Genes whose perturbation gives this phenotype (1):
- En2 (engrailed 2): En2<tm1Alj>/En2<tm1Alj> PMID:7909289

Phenotype: decreased colliculi size
smaller inferior and superior colliculus
Identifier: MP:0000900
Synonyms: decreased size of colliculi; reduced colliculi size; reduced size of colliculi
Parent terms: is a abnormal corpora quadrigemina morphology
